Organism: Homo sapiens
Source: Enrichr library DSigDB
Set type: genes related to a drug: targets, kinase assay hits, perturbation signatures and literature links
Resource: http://tanlab.ucdenver.edu/DSigDB/DSigDBv1.0/

Genes (15):
- CD14 (CD14 molecule)
- CASP9 (caspase 9)
- BAD (BCL2 associated agonist of cell death)
- PTEN (phosphatase and tensin homolog)
- RARA (retinoic acid receptor alpha)
- CDKN1B (cyclin dependent kinase inhibitor 1B)
- PPARG (peroxisome proliferator activated receptor gamma)
- ALDH1A1 (aldehyde dehydrogenase 1 family member A1)
- GAPDH (glyceraldehyde-3-phosphate dehydrogenase)
- ITGAM (integrin subunit alpha M)
- EHMT2 (euchromatic histone lysine methyltransferase 2)
- RXRA (retinoid X receptor alpha)
- VDR (vitamin D receptor)
- HPGD (15-hydroxyprostaglandin dehydrogenase)
- MAPT (microtubule associated protein tau)

Set: Carnosic acid CTD 00000939
